microRNA set: GO0048738 cardiac muscle tissue development
Species: Rattus norvegicus
Database: miEAA, miRWalk GO mature

microRNAs (3):
- rno-miR-132-3p
- rno-miR-21-5p
- rno-miR-494-3p
